Organism: Homo sapiens
Source: Harmonizome dataset CTD Gene-Chemical Interactions
Set type: chemical
Association: gene-chemical associations by manual literature curation
Measurement: association by literature curation

Genes (13):
- ADRA1A (adrenoceptor alpha 1A)
- CRH (corticotropin releasing hormone)
- CXCL8 (C-X-C motif chemokine ligand 8)
- FOS (Fos proto-oncogene, AP-1 transcription factor subunit)
- GFAP (glial fibrillary acidic protein)
- HTR1A (5-hydroxytryptamine receptor 1A)
- HTR7 (5-hydroxytryptamine receptor 7)
- IL12B (interleukin 12B)
- IL1B (interleukin 1 beta)
- IL6 (interleukin 6)
- OXT (oxytocin/neurophysin I prepropeptide)
- POMC (proopiomelanocortin)
- TNF (tumor necrosis factor)

Gene set: 8-Hydroxy-2-(di-n-propylamino)tetralin
Link: http://ctdbase.org/detail.go?type=chem&acc=D017371
